HAUS complex
Drosophila melanogaster, Gene Ontology annotations

A protein complex that localizes to interphase centrosomes and to mitotic spindle tubules and regulates mitotic spindle assembly and centrosome integrity; in human, the complex consists of eight subunits, some of which are homologous to subunits of the Drosophila Augmin complex.

Identifier: GO:0070652
Synonyms: HAUS augmin complex
Parent terms: is a microtubule associated complex
Aspect: cellular component
Evidence codes: IDA direct assay; IEA electronic annotation; NAS non-traceable author statement

Genes annotated directly (8):
- dgt2 (dim gamma-tubulin 2): part of, IDA PMID:28351835; IDA PMID:31933481; NAS PMID:38587100
- dgt3 (dim gamma-tubulin 3): part of, IDA PMID:28351835; IDA PMID:31933481; NAS PMID:38587100
- dgt4 (dim gamma-tubulin 4): part of, IDA PMID:28351835; IDA PMID:31933481; NAS PMID:38587100
- dgt5 (dim gamma-tubulin 5): part of, IDA PMID:28351835; IDA PMID:31933481; NAS PMID:38587100
- dgt6 (dim gamma-tubulin 6): part of, IDA PMID:28351835; IDA PMID:31933481; NAS PMID:38587100; IEA
- msd1 (mitotic spindle density 1): part of, IDA PMID:28351835; IDA PMID:31933481; NAS PMID:38587100
- msd5 (mitotic spindle density 5): part of, IDA PMID:28351835; IDA PMID:31933481; NAS PMID:38587100
- wac (wee Augmin): part of, IDA PMID:28351835; IDA PMID:31933481; NAS PMID:38587100
